positive regulation of central B cell tolerance induction
Bos taurus, Gene Ontology annotations

Any process that activates or increases the frequency, rate, or extent of central B cell tolerance induction.

Identifier: GO:0002897
Synonyms: up regulation of central B cell tolerance induction; up-regulation of central B cell tolerance induction; upregulation of central B cell tolerance induction
Parent terms: is a positive regulation of central tolerance induction; is a positive regulation of B cell tolerance induction; is a regulation of central B cell tolerance induction
Regulates: positively regulates central B cell tolerance induction
Aspect: biological process
Evidence codes: IEA electronic annotation

Genes annotated directly (1):
- FOXJ1 (forkhead box J1): involved in, IEA
